Liver Metastasis
Rattus norvegicus, Rat Genome Database disease ontology annotations

This disease involves transfer of a neoplasm from its primary site to the liver.

Identifier: DOID:9006618
Synonyms: liver metastases; metastatic liver disease; secondary liver cancer
Parent terms: is a liver cancer; is a Neoplasm Metastasis
Evidence codes: IAGP association of genotype and phenotype; IEP expression pattern; ISO sequence orthology

Genes annotated directly (49):
- Vegfa (vascular endothelial growth factor A): ISO PMID:22156924
- Syt13 (synaptotagmin 13): IEP PMID:29154080
- Dock6 (dedicator of cytokinesis 6): ameliorates, ISO PMID:29587866
- Tgfbr2 (transforming growth factor, beta receptor 2): IEP PMID:29154080
- Ccnd2 (cyclin D2): ISO PMID:19508551
- Mir223 (microRNA 223): disease progression, ISO PMID:28846828
- Ddr2 (discoidin domain receptor tyrosine kinase 2): ameliorates, ISO PMID:21701781; ISO PMID:22071959
- Mir200c (microRNA 200c): ISO PMID:28617555
- Rictor (RPTOR independent companion of MTOR, complex 2): ISO PMID:30404068 | disease progression, ISO PMID:30404068
- Cd44 (CD44 molecule): ISO PMID:17991717
- Cxcl10 (C-X-C motif chemokine ligand 10): treatment, ISO PMID:30381616
- Src (SRC proto-oncogene, non-receptor tyrosine kinase): disease progression, ISO PMID:7678609
- Daxx (death-domain associated protein): ISO PMID:30339629 | exacerbates, ISO PMID:30342802; ISO PMID:31942198
- Ace (angiotensin I converting enzyme): ISO PMID:20380732
- Mir200b (microRNA 200b): ISO PMID:28617555
- Braf (B-Raf proto-oncogene, serine/threonine kinase): IAGP PMID:28787433 | severity, IAGP PMID:22331825; IAGP PMID:23010994; IAGP PMID:26775732; 1 more
- Gpc3 (glypican 3): ISO PMID:28801286
- Ccl2 (C-C motif chemokine ligand 2): disease progression, ISO PMID:27058904
- Ddr1 (discoidin domain receptor tyrosine kinase 1): ISO PMID:30666650; ISO PMID:33110221 | treatment, ISO PMID:29438985
- Dmd (dystrophin): IEP PMID:29154080
- Cxcr4 (C-X-C motif chemokine receptor 4): ameliorates, ISO PMID:29436696; ISO PMID:30789971
- Mir148b (microRNA 148b): exacerbates, ISO PMID:29587866
- Iqsec1 (IQ motif and Sec7 domain ArfGEF 1): ISO PMID:22662237
- Pmp22 (peripheral myelin protein 22): IEP PMID:29154080
- Hmbs (hydroxymethylbilane synthase): IEP PMID:1386052
- Mir141 (microRNA 141): ISO PMID:28617555
- Serpina10 (serpin family A member 10): IEP PMID:29154080
- Slc3a2 (solute carrier family 3 member 2): severity, IEP PMID:11745822
- Muc3a (mucin 3A, cell surface associated): IEP PMID:29154080
- Fbxw7 (F-box and WD repeat domain containing 7): disease progression, ISO PMID:28846828
- Ptprb (protein tyrosine phosphatase, receptor type, B): treatment, ISO PMID:31348125
- Slit2 (slit guidance ligand 2): IEP PMID:29154080
- Cxcl12 (C-X-C motif chemokine ligand 12): ameliorates, ISO PMID:30789971
- Errfi1 (ERBB receptor feedback inhibitor 1): IEP PMID:29154080
- Mpl (MPL proto-oncogene, thrombopoietin receptor): ISO PMID:30770989 | exacerbates, ISO PMID:30770989 | severity, ISO PMID:23747337
- Nras (NRAS proto-oncogene, GTPase): ISO PMID:26799184 | susceptibility, ISO PMID:28011498; ISO PMID:28787433
- Mir494 (microRNA 494): exacerbates, ISO PMID:24859161
- Slc7a5 (solute carrier family 7 member 5): severity, IEP PMID:11718450; IEP PMID:11745822
- Ccng1 (cyclin G1): treatment, ISO PMID:10910035
- Ccl5 (C-C motif chemokine ligand 5): treatment, ISO PMID:15692764
- Mir155 (microRNA 155): ISO PMID:26885061
- Fgfr1 (Fibroblast growth factor receptor 1): ISO PMID:19082464
- Map2k7 (mitogen activated protein kinase kinase 7): ISO PMID:24533778
- Chd4 (chromodomain helicase DNA binding protein 4): ameliorates, ISO PMID:28486105
- Smad4 (SMAD family member 4): ISO PMID:17390050 | treatment, ISO PMID:29551247
- Rnf43 (ring finger protein 43): ISO PMID:28789449
- Fosl2 (FOS like 2, AP-1 transcription factor subunit): ISO PMID:30114390
- Il2 (interleukin 2): ISO PMID:9354462 | treatment, ISO PMID:11591892
- Sox30 (SRY-box transcription factor 30): ameliorates, ISO PMID:29739711
